# urate oxidase activity

Organism: Dictyostelium discoideum
Source: Gene Ontology annotations
Aspect: molecular function
Evidence codes: IBA biological aspect of ancestor; IEA electronic annotation

Catalysis of the reaction: urate + O2 + H2O = 5-hydroxyisourate + H2O2.

Genes annotated directly (1):
- uox (urate oxidase): enables, IEA; IBA

Identifier: GO:0004846
Parent terms: is a oxidoreductase activity, acting on other nitrogenous compounds as donors, oxygen as acceptor
